# CEFONICID SODIUM

Organism: Homo sapiens
Source: DSigDB
Evidence: approved drug, PubChem bioassay activity

Targets (2):
- AR (androgen receptor): Potency 26.6032 uM
- ESR1 (estrogen receptor 1): Potency 37.578 uM
